# abnormal interatrial septum morphology

Organism: Mus musculus
Source: Mouse Genome Informatics, Mammalian Phenotype annotations of single-gene genotypes

any structural anomaly of the thin membranous structure between the two heart atria

Genes whose perturbation gives this phenotype (25):
- Col4a2 (collagen, type IV, alpha 2): Col4a2<em1(IMPC)Wtsi>/Col4a2<em1(IMPC)Wtsi>
- Morc2a (microrchidia 2A): Morc2a<em1(IMPC)Wtsi>/Morc2a<em1(IMPC)Wtsi>
- B9d2 (B9 protein domain 2): B9d2<tm1a(EUCOMM)Wtsi>/B9d2<tm1a(EUCOMM)Wtsi>
- Dchs1 (dachsous cadherin related 1): Dchs1<tm1.2Irv>/Dchs1<tm1.2Irv> PMID:21303848
- Brd2 (bromodomain containing 2): Brd2<em1(IMPC)Wtsi>/Brd2<em1(IMPC)Wtsi>
- Hsd17b7 (hydroxysteroid (17-beta) dehydrogenase 7): Hsd17b7<tm1Mpo>/Hsd17b7<tm1Mpo> PMID:20185768
- Npat (nuclear protein in the AT region): Npat<tm1b(EUCOMM)Wtsi>/Npat<tm1b(EUCOMM)Wtsi>
- Ssr2 (signal sequence receptor, beta): Ssr2<tm1b(EUCOMM)Wtsi>/Ssr2<tm1b(EUCOMM)Wtsi>
- Coro1c (coronin, actin binding protein 1C): Coro1c<tm1a(KOMP)Wtsi>/Coro1c<tm1a(KOMP)Wtsi>
- Psph (phosphoserine phosphatase): Psph<tm1a(EUCOMM)Hmgu>/Psph<tm1a(EUCOMM)Hmgu>
- H13 (histocompatibility 13): H13<tm1b(KOMP)Wtsi>/H13<tm1b(KOMP)Wtsi>
- Smg9 (SMG9 nonsense mediated mRNA decay factor): Smg9<tm1b(EUCOMM)Wtsi>/Smg9<tm1b(EUCOMM)Wtsi>
- Fat4 (FAT atypical cadherin 4): Fat4<tm1.1Hmc>/Fat4<tm1.1Hmc> PMID:21303848
- Osr1 (odd-skipped related transcription factor 1): Osr1<tm1Jian>/Osr1<tm1Jian> PMID:16223478
- Trim45 (tripartite motif-containing 45): Trim45<tm1a(KOMP)Wtsi>/Trim45<tm1a(KOMP)Wtsi>
- Trappc9 (trafficking protein particle complex 9): Trappc9<tm1a(EUCOMM)Wtsi>/Trappc9<tm1a(EUCOMM)Wtsi>
- Anks6 (ankyrin repeat and sterile alpha motif domain containing 6): Anks6<tm1b(KOMP)Wtsi>/Anks6<tm1b(KOMP)Wtsi>
- Nsd2 (nuclear receptor binding SET domain protein 2): Nsd2<tm1Ykan>/Nsd2<tm1Ykan> PMID:19483677; Nsd2<tm1Ykan>/Nsd2<+> PMID:19483677
- Smarcd3 (SWI/SNF related BAF chromatin remodeling complex subunit D3): Smarcd3<tm1.2Bbr>/Smarcd3<tm1.2Bbr> PMID:29183906
- Polb (polymerase (DNA directed), beta): Polb<tm1a(KOMP)Wtsi>/Polb<tm1a(KOMP)Wtsi>
- Ltap1 (lipid transport auxiliary protein 1): 4933434E20Rik<tm1a(EUCOMM)Wtsi>/4933434E20Rik<tm1a(EUCOMM)Wtsi>
- Sh3pxd2a (SH3 and PX domains 2A): Sh3pxd2a<tm1b(EUCOMM)Wtsi>/Sh3pxd2a<tm1b(EUCOMM)Wtsi>
- Pitx2 (paired-like homeodomain transcription factor 2): Pitx2<tm1Jfm>/Pitx2<tm1Jfm> PMID:11493526
- Auts2 (autism susceptibility candidate 2): Auts2<em1(IMPC)Wtsi>/Auts2<em1(IMPC)Wtsi>
- Nkx2-5 (NK2 homeobox 5): Nkx2-5<tm1Wehi>/Nkx2-5<+> PMID:11073884; Nkx2-5<tm4Rph>/Nkx2-5<+> PMID:11073884; Nkx2-5<tm1.1Hkas>/Nkx2-5<+> PMID:25028484

Further genes annotated to more specific terms (93):
Jag1, Ntf3, Prickle1, Zic3, Gja5, Tll1, Ptpn11, Crebbp, Robo1, Ryr1, Cc2d2a, Pcsk6, Pcsk5, Epha3, Ltbp1, Pcnt, Adam19, Sirt1, Plagl1, Cplane1, b2b386.1Clo, Nipbl, Cyp2c23, b2b2736Clo, avc2,
Ntrk3, Cfap53, b2b1700Clo, b2b635Clo, Dnah5, Cfc1, Zfpm2, b2b997Clo, Hey2, Ep300, Zic2, Cep290, Ift74, Sos1, b2b942Clo, Ccdc39, Nos3, Ackr3, Rpgrip1l, Pkd2, Gdf1, Bmp4, Foxh1, Cntrl, Atp2a2,
Mgrn1, Chtop, Nr1d2, Cited2, Ptcra, Megf8, Pkd1, Pds5a, Pdzk1, Dync2h1, Acvr2b, b2b464Clo, Tgfb2, Nodal, b2b1827Clo, Dhrs3, Cplane2, Gja1, Ate1, Lefty1, b2b2821Clo, Dand5, Fgf15, Gata4, Drc1,
Srsf10, Pds5b, Fbln1, Cybb, Setd5, Flna, Plxnd1, Sema3d, Baz1b, b2b1297Clo, Ift88, Ccn1, Ift27, Klf3, Dnah11, Kat6a, Tbx5, Frem2

Identifier: MP:0000282
Synonyms: abnormal atrial septum morphology
Parent terms: is a abnormal heart atrium morphology; is a abnormal heart septum morphology
Child terms with annotated genes: patent cardiac foramen ovale (6); atrial septal defect (98); atrial septal aneurysm (1)
